# absent erythroid progenitor cell

Organism: Mus musculus
Source: Mouse Genome Informatics, Mammalian Phenotype annotations of single-gene genotypes

lack of progenitors of the erythrocyte lineage

Genes whose perturbation gives this phenotype (4):
- Il10 (interleukin 10): Il10<tm1Cgn>/Il10<tm1Cgn> PMID:8402911
- Slc4a1 (solute carrier family 4 (anion exchanger), member 1): Slc4a1<tm1Llp>/Slc4a1<tm1Llp>
- Myc (Myc proto-oncogene, bHLH transcription factor): Myc<tm1Atp>/Myc<tm1Atp> PMID:11742404
- Epor (erythropoietin receptor): Epor<tm1Lizon>/Epor<tm1Lizon> PMID:8799165

Identifier: MP:0000216
Synonyms: absence of erythrocyte precursors; absent erythrocyte precursors
Parent terms: is a decreased erythroid progenitor cell number
